# CTC-661I16.1

Organism: Homo sapiens
Source: miEAA, NPInter mature

microRNAs (3):
- hsa-miR-1271-3p
- hsa-miR-182-3p
- hsa-miR-96-5p
